Organism: Bos taurus
Source: Gene Ontology annotations
Aspect: molecular function
Further genes annotated only to more specific terms: 819
Evidence codes: IBA biological aspect of ancestor; IEA electronic annotation; ISS sequence or structural similarity

Genes annotated directly (7):
- AQP1 (aquaporin 1): enables, ISS
- SLC22A6 (solute carrier family 22 member 6): enables, IEA; ISS
- SLC25A16 (solute carrier family 25 member 16): enables, ISS (has input 3'-dephospho-CoA(2-))
- SLC29A3 (solute carrier family 29 member 3): enables, IEA; ISS
- SLC47A2 (solute carrier family 47 member 2): enables, IBA; IEA
- SLC51A (solute carrier family 51 member A): enables, IBA; IEA
- SLCO3A1: enables, IEA; ISS

Genes annotated directly: enables, IEA (173):
SLC13A1, SLC7A11, SLC5A3, ABCC1, SLC37A4, SLC16A5, SLC12A1, A0ABZ3NNR0, ABCC2, ABCC6, SLC16A14, SLC5A8, SLC2A13, SLC12A5, ABCB9, SLC35F1, LOC509911, SLC5A11, ABCC9, SLC12A4, SLC2A5, SLC37A3, SLCO5A1, SLC13A2, SLC45A4,
SLC22A4, SLC2A9, SLC17A6, SLC2A1, SLC15A2, MGC139164, SLC17A7, SLC7A14, SLC35F6, SLC43A2, LOC112442412, LOC112442378, SLC17A5, SLC41A3, A0AAA9TEL7, SLC5A7, SLC29A4, SLC12A6, LOC789418, LOC518422, RALBP1, MFSD1, LOC527385, ABCC13, SLC7A7,
SLC23A3, SLC16A10, SLC5A5, SLC16A7, LOC514552, SLC67A1, LOC525820, SLC16A9, LOC506670, LOC519202, ABCC11, SLCO4C1, SLCO1C1, MFSD8, UCP1, SLC23A2, SLC37A1, SLC41A2, ANKH, SLC16A13, SLC7A2, SLC12A3, SLC44A1, LOC112442239, A0AAA9SJV2,
F1MIL7, SLC15A3, SLC17A8, LOC112442379, SLC17A3, SLC22A10, SLC71A1, GJA1, TIMM23, A0AAF6YHR7, SLC7A4, LOC504861, SV2B, SLC5A12, SLC5A2, SLC23A1, SLCO1A2, SLC5A9, LOC514257, SLC15A1, SLC22A5, SLC13A3, LOC538810, SLC12A9, SLCO4A1,
SLC2A4, LOC617141, SLC7A3, SLC16A2, SLC2A12, SV2A, SLC44A5, SLC45A3, SLC41A1, SLC2A2, SLC18B1, SLC2A10, A0AAA9TAB1, CNNM4, A0A3Q1MN65, LOC509034, FLVCR1, LOC528332, SLC22A23, SLC12A2, SLC7A6, SLC43A3, SLC15A4, SLC16A1, SLC13A5,
LOC531152, SLC43A1, SLC51B, SLC7A8, SLC49A3, CNNM2, ABCC8, SLC33A2, SLCO1B2, CNNM1, SLC46A2, SLC18A1, A0A3Q1NM14, LOC510904, SLC37A2, LOC513941, SLC5A6, SLC60A1, SLC16A11, ABCC3, SLC17A9, SLC18A2, SLC7A5, SLC16A4, SLC7A9,
SLCO2A1, SLC44A4, SLC18A3, SLC22A31, LOC104968422, MGC138914, SLC7A1, SLC2A3, SLC16A3, SLC7A10, SLC5A10, SLC2A8, SLC47A1, SLC45A1, SLC2A11, SLC12A7, CNNM3, SLC17A1, SV2C, SLC16A6, SLC35F2, SLC5A1, SLC16A8

Genes annotated directly: enables, IBA (16):
- SFXN2 (sideroflexin 2)
- SLC25A27 (solute carrier family 25 member 27)
- SLC25A45 (solute carrier family 25 member 45)
- LOC615258 (solute carrier family 25 (mitochondrial carrier; phosphate carrier), member 24-like)
- TMEM184B
- SLC25A48 (solute carrier family 25 member 48)
- TMEM184C
- SLC35A4 (solute carrier family 35 member A4)
- SFXN4 (sideroflexin 4)
- SFXN1 (sideroflexin 1)
- LETM2
- SFXN3 (sideroflexin 3)
- SLC25A11 (solute carrier family 25 member 11)
- SLC25A43 (solute carrier family 25 member 43)
- TMEM184A
- SLC35A5 (solute carrier family 35 member A5)

Genes annotated directly: enables, IEA; IBA (30):
LOC517475 LOC520237 LOC522784 LOC526757 SLC13A4 SLC15A5 SLC16A12 SLC17A2 SLC17A4 SLC22A11 SLC22A12 SLC22A14 SLC22A15 SLC22A17 SLC22A2 SLC22A20 SLC22A3 SLC22A8 SLC2A6 SLC44A2 SLC44A3 SLC46A1 SLC46A3 SLC5A4 SLC67A2
SLC71A2 SLC75A1 SPNS1 SPNS2 SVOP

Genes annotated directly: enables, IEA; ISS; IBA (4):
SLC22A16 SLC22A7 SLC22A1 SLC22A9

GO term: transmembrane transporter activity
Enables the transfer of a substance, usually a specific substance or a group of related substances, from one side of a membrane to the other.
Identifier: GO:0022857
Parent terms: is a transporter activity
Child terms with annotated genes: amine transmembrane transporter activity (8); neurotransmitter transmembrane transporter activity (16); water transmembrane transporter activity (13); monoatomic ion transmembrane transporter activity (653); molybdate ion transmembrane transporter activity (1); bicarbonate transmembrane transporter activity (26); carbohydrate transmembrane transporter activity (29); polyol transmembrane transporter activity (9); amino acid transmembrane transporter activity (104); polyamine transmembrane transporter activity (8); urea transmembrane transporter activity (5); nucleobase transmembrane transporter activity (6); choline transmembrane transporter activity (12); heme transmembrane transporter activity (8); efflux transmembrane transporter activity (10); organophosphate ester transmembrane transporter activity (43); quaternary ammonium group transmembrane transporter activity (10); alcohol transmembrane transporter activity (8); nucleobase-containing compound transmembrane transporter activity (46); oxidative phosphorylation uncoupler activity (5); toxin transmembrane transporter activity (5); passive transmembrane transporter activity (448); active transmembrane transporter activity (362); macromolecule transmembrane transporter activity (18); nitric oxide transmembrane transporter activity (2); carbon dioxide transmembrane transporter activity (5); oligopeptide transmembrane transporter activity (11); xenobiotic transmembrane transporter activity (40); carboxylic acid transmembrane transporter activity (140); modified amino acid transmembrane transporter activity (21); vitamin transmembrane transporter activity (26); lipid transmembrane transporter activity (38); acetate ester transmembrane transporter activity (4); azole transmembrane transporter activity (12); carbohydrate derivative transmembrane transporter activity (49); sulfur compound transmembrane transporter activity (62); salt transmembrane transporter activity (7); peptide transmembrane transporter activity (5); dimethylarginine transmembrane transporter activity (1)
